Organism: Caenorhabditis elegans
Source: Gene Ontology annotations
Aspect: molecular function
Evidence codes: IBA biological aspect of ancestor; IDA direct assay; IPI physical interaction

Genes annotated directly (3):
- kal-1 (WAP-type 'four-disulfide core): enables, IPI with gpn-1 PMID:16677626
- nex-2 (Annexin): enables, IDA PMID:17169974
- nex-3 (Annexin): enables, IDA PMID:17169974; IBA

GO term: heparan sulfate proteoglycan binding
Binding to a heparan sulfate proteoglycan, any proteoglycan containing heparan sulfate as the glycosaminoglycan carbohydrate unit.
Identifier: GO:0043395
Parent terms: is a proteoglycan binding
